Organism: Rattus norvegicus
Source: Rat Genome Database disease ontology annotations
Evidence codes: ISO sequence orthology; ISS sequence or structural similarity

Genes annotated directly (1):
- Col7a1 (collagen type VII alpha 1 chain): ISO from CTD; ISO from OMIM; ISO from ClinVar PMID:10232408; 1 more

Disease: autosomal dominant dystrophic epidermolysis bullosa
An epidermolysis bullosa dystrophica that is characterized by recurrent blistering at the level of the lamina densa secondary to minor trauma, limited to the nails, hands, feet, knees, and elbows, and has material basis in autosomal dominant inheritance of mutation in the COL7A1 gene, which encodes a protein that assists assembly of type VII collagen.
Identifier: DOID:0080224
Synonyms: albopapuloid dominant dystrophic EB; Cockayne Touraine disease; DDEB; EBDCT; epidermolysis bullosa, Cockayne Touraine type; epidermolysis bullosa dystrophica, AD
Parent terms: is a autosomal dominant disease; is a epidermolysis bullosa dystrophica
Child terms with annotated genes: epidermolysis bullosa with congenital localized absence of skin and deformity of nails (1)
